# Nasopharyngeal Angiofibroma

Organism: Homo sapiens
Source: DisGeNET, all sources
Class: Neoplastic Process

Score below 0.1, mostly text-mined (17):
VEGFA AR GSTM1 APC CTNNB1 FGF2 HIF1A HRAS IL6 KIT NSF PDGFA SRC TP53 CREG1 SUPT16H H19

UMLS: C1367536
